Organism: Homo sapiens
Source: DisGeNET, all sources
Class: Sign or Symptom

Score below 0.1, mostly text-mined (9):
MKRN3, GNRH1, DLK1, SIRT1, IRF2BPL, VN1R2, VN1R4, VN1R5, MIR505

Disease: female puberty
UMLS: C0848255
